Organism: Rattus norvegicus
Source: Alliance of Genome Resources disease annotations
Evidence codes: IEA electronic annotation

Associated genes (5):
- Slc25a5-ps11 (solute carrier family 25 member 5, pseudogene 11): implicated via orthology, IEA based on PET9 (Sce)
- Slc25a5 (solute carrier family 25 member 5): implicated via orthology, IEA based on PET9 (Sce)
- Slc25a31 (solute carrier family 25 member 31): implicated via orthology, IEA based on PET9 (Sce)
- Slc25a5-ps9 (solute carrier family 25 member 5, pseudogene 9): implicated via orthology, IEA based on PET9 (Sce)
- Slc25a4 (solute carrier family 25 member 4): implicated via orthology, IEA based on PET9 (Sce), SLC25A4 (Hsa)

Disease: mitochondrial DNA depletion syndrome 12b
A mitochondrial DNA depletion syndrome that is characterized by childhood onset of slowly progressive hypertrophic cardiomyopathy and generalized skeletal myopathy resulting in exercise intolerance, muscle weakness, and atrophy, and has material basis in autosomal recessive inheritance of homozygous or compound heterozygous mutation in the the solute carrier family 25 member 4 on chromosome 4q35.
Identifier: DOID:0080335
Synonyms: autosomal recessive mitochondrial DNA depletion syndrome-12B; mitochondrial DNA depletion syndrome 12B (cardiomyopathic type) AR; mitochondrial DNA depletion syndrome 12B (cardiomyopathic type), autosomal recessive; MTDPS12B
Parent terms: is a cardiomyopathy; is a autosomal recessive disease; is a mitochondrial DNA depletion syndrome; is a mitochondrial myopathy
